microRNA set: GAUUCCU
Species: Rattus norvegicus
Database: miEAA, miRBase Seed family mature

microRNAs (1):
rno-miR-145-3p
